17700529-Table2
Homo sapiens, Harmonizome dataset GeneSigDB Published Gene Signatures

Study: PMID:17700529
Link: http://genesigdb.org/genesigdb/signaturedetail.jsp?signatureId=17700529-Table2
Set type: PubMedID
Association: gene-PubMedID associations by PubMedID of publication reporting gene signature
Measurement: association by data aggregation

Genes (24):
ACKR3, APOD, CLDN1, EDN1, FABP5, GFRA1, HMGCL, IL20, KIF21A, LRRC15, MT1F, MYC, P2RY2, PLOD2, RIN2, S100A6, SLC16A1, SSRP1, TFF1, TFF3, TMEM107, UGT1A9, UGT2B17, UGT2B28
